Organism: Homo sapiens
Source: Probes & Drugs

Targets (62):
- CA: biochemical pActivity 7.54; cellular pActivity 7.54
- CA1 (carbonic anhydrase 1): inhibitor; biochemical pActivity 6.6
- CA12 (carbonic anhydrase 12): inhibitor; biochemical pActivity 8.42
- CA13 (carbonic anhydrase 13): biochemical pActivity 7.33
- CA14 (carbonic anhydrase 14): biochemical pActivity 5.84
- CA15: biochemical pActivity 7.11
- CA2 (carbonic anhydrase 2): inhibitor; biochemical pActivity 8.0; drug target
- CA3 (carbonic anhydrase 3): inhibitor
- CA4 (carbonic anhydrase 4): inhibitor; biochemical pActivity 7.37
- CA5A (carbonic anhydrase 5A): biochemical pActivity 7.2
- CA5B (carbonic anhydrase 5B): biochemical pActivity 7.52
- CA6 (carbonic anhydrase 6): biochemical pActivity 7.35
- CA7 (carbonic anhydrase 7): inhibitor; biochemical pActivity 9.05
- CA9 (carbonic anhydrase 9): biochemical pActivity 7.24
- CACNA1C (calcium voltage-gated channel subunit alpha1 C): antagonist
- CACNA1D (calcium voltage-gated channel subunit alpha1 D): antagonist
- CACNA1F (calcium voltage-gated channel subunit alpha1 F): antagonist
- CACNA1S (calcium voltage-gated channel subunit alpha1 S): antagonist
- CACNB1 (calcium voltage-gated channel auxiliary subunit beta 1): antagonist
- CACNB2 (calcium voltage-gated channel auxiliary subunit beta 2): antagonist
- CACNB3 (calcium voltage-gated channel auxiliary subunit beta 3): antagonist
- CACNB4 (calcium voltage-gated channel auxiliary subunit beta 4): antagonist
- CAN2: biochemical pActivity 6.43
- CYNT: biochemical pActivity 6.72
- GABRA1 (gamma-aminobutyric acid type A receptor subunit alpha1): positive modulator; drug target
- GABRA2 (gamma-aminobutyric acid type A receptor subunit alpha2): positive modulator; drug target
- GABRA3 (gamma-aminobutyric acid type A receptor subunit alpha3): positive modulator; drug target
- GABRA4 (gamma-aminobutyric acid type A receptor subunit alpha4): positive modulator; drug target
- GABRA5 (gamma-aminobutyric acid type A receptor subunit alpha5): positive modulator; drug target
- GABRA6 (gamma-aminobutyric acid type A receptor subunit alpha6): positive modulator; drug target
- GABRB1 (gamma-aminobutyric acid type A receptor subunit beta1): positive modulator; drug target
- GABRB2 (gamma-aminobutyric acid type A receptor subunit beta2): positive modulator; drug target
- GABRB3 (gamma-aminobutyric acid type A receptor subunit beta3): positive modulator; drug target
- GABRD (gamma-aminobutyric acid type A receptor subunit delta): positive modulator; drug target
- GABRE (gamma-aminobutyric acid type A receptor subunit epsilon): positive modulator; drug target
- GABRG1 (gamma-aminobutyric acid type A receptor subunit gamma1): positive modulator; drug target
- GABRG2 (gamma-aminobutyric acid type A receptor subunit gamma2): positive modulator; drug target
- GABRG3 (gamma-aminobutyric acid type A receptor subunit gamma3): positive modulator; drug target
- GABRP (gamma-aminobutyric acid type A receptor subunit pi): positive modulator; drug target
- GABRQ (gamma-aminobutyric acid type A receptor subunit theta): positive modulator; drug target
- GRIA1 (glutamate ionotropic receptor AMPA type subunit 1): antagonist; drug target
- GRIA2 (glutamate ionotropic receptor AMPA type subunit 2): antagonist; drug target
- GRIA3 (glutamate ionotropic receptor AMPA type subunit 3): antagonist; drug target
- GRIA4 (glutamate ionotropic receptor AMPA type subunit 4): antagonist; drug target
- GRIK1 (glutamate ionotropic receptor kainate type subunit 1): antagonist
- GRIK2 (glutamate ionotropic receptor kainate type subunit 2): antagonist
- GRIK3 (glutamate ionotropic receptor kainate type subunit 3): antagonist
- GRIK4 (glutamate ionotropic receptor kainate type subunit 4): antagonist
- GRIK5 (glutamate ionotropic receptor kainate type subunit 5): antagonist
- MTCA1: biochemical pActivity 6.21
- MTCA2: biochemical pActivity 6.32
- NCE103: biochemical pActivity 5.96
- SCN10A (sodium voltage-gated channel alpha subunit 10): blocker, inhibitor; drug target
- SCN11A (sodium voltage-gated channel alpha subunit 11): blocker, inhibitor; drug target
- SCN1A (sodium voltage-gated channel alpha subunit 1): blocker, inhibitor; drug target
- SCN2A (sodium voltage-gated channel alpha subunit 2): biochemical pActivity 4.01; cellular pActivity 4.01
- SCN3A (sodium voltage-gated channel alpha subunit 3): blocker, inhibitor; drug target
- SCN4A (sodium voltage-gated channel alpha subunit 4): blocker, inhibitor; drug target
- SCN5A (sodium voltage-gated channel alpha subunit 5): blocker, inhibitor; drug target
- SCN7A (sodium voltage-gated channel alpha subunit 7): blocker, inhibitor; drug target
- SCN8A (sodium voltage-gated channel alpha subunit 8): blocker, inhibitor; drug target
- SCN9A (sodium voltage-gated channel alpha subunit 9): blocker, inhibitor; drug target

Compound: TOPIRAMATE
